type 2 diabetes and other traits
Homo sapiens, Harmonizome dataset GAD Gene-Disease Associations

disease cluster belonging to disease group metabolic (Genetic Association Database)

Set type: disease
Association: gene-disease associations curated from genetic association studies
Measurement: genetic association by data aggregation from genome-wide association and other genetic association studies

Genes (7):
- PPP2R2C (protein phosphatase 2 regulatory subunit Bgamma)
- TCF7L2 (transcription factor 7 like 2)
- SLC30A8 (solute carrier family 30 member 8)
- CETN3 (centrin 3)
- CDKAL1 (CDKAL1 threonylcarbamoyladenosine tRNA methylthiotransferase)
- WFS1 (wolframin ER transmembrane glycoprotein)
- IRS1 (insulin receptor substrate 1)
